Disease: Bardet-Biedl syndrome 14
Species: Rattus norvegicus
Database: Alliance of Genome Resources disease annotations
Description: A Bardet-Biedl syndrome that has material basis in homozygous mutation in the CEP290 gene on chromosome 12q21.
Identifier: DOID:0110136
Synonyms: BBS14
Parent terms: is a Bardet-Biedl syndrome
Evidence codes: IEA electronic annotation

Associated genes (2):
- Cep290 (centrosomal protein 290): implicated via orthology, IEA based on CEP290 (Hsa)
- Tmem67 (transmembrane protein 67): implicated via orthology, IEA based on TMEM67 (Hsa)
